Organism: Mus musculus
Source: MSigDB 2026.2.Mm, GO biological process

Members (226):
1190005I06Rik, Abat, Abhd6, Acadl, Acadvl, Ache, Acot11, Acot13, Acsl1, Actn3, Acvr2b, Adam17, Adamts5, Adcyap1, Adipoq, Adipor1, Adipor2, Adissp, Adora1, Adrb1, Adrb2, Adrb3, Aldh1a1, Alms1, Alpl,
Apc, Apln, Appl2, Arrdc3, Atf4, Bmal1, Bmp8b, Bola3, Bscl2, Cav1, Cckar, Ccl5, Ccr2, Ccr5, Cd36, Cebpb, Ces1d, Cidea, Ckb, Clic5, Clstn3, Cmklr1, Cnot3, Cnr1, Cpt2,
Crhbp, Cxcr4, Dbh, Ddit3, Decr1, Dhrs7b, Dio2, Dnajc28, Dock7, Drd1, Drd2, Dync1h1, Ebf2, Edn2, Ednrb, Egr1, Ehmt1, Elovl3, Elovl6, Epas1, Esrrg, Fabp4, Fabp5, Fam210a, Fcor,
Ffar4, Fgf21, Fh1, Flcn, Foxc2, Fto, G0s2, Gadd45g, Gatm, Ghrl, Gimap3, Gimap5, Gja1, Gnas, Gpr3, Gpr39, Gpx1, Gpx2, Grb10, Grm5, Hadh, Hcrt, Hdac3, Hnrnpu, Hoxc10,
Hsf1, Htr2a, Id1, Igf1r, Igf2bp2, Il13, Il15, Il18, Il18r1, Il1b, Il1rn, Il4, Il4ra, Ip6k1, Irf4, Jak2, Kdm1a, Kdm3a, Kdm6b, Ksr2, Lama4, Lcn2, Lep, Lepr, Letmd1,
Lgr4, Lipa, Lncbate1, Lnpep, Lpin1, Map2k6, Mc3r, Mc4r, Mc5r, Mcrip2, Mfap2, Mfn2, Mup1, Mup11, Mup2, Mup3, Mup4, Mup5, Napepld, Nmu, Nod2, Notch1, Nova1, Nova2, Nox3,
Npr3, Nr1d1, Nr1h2, Nr1h3, Nrdc, Ntsr1, Ogt, Oma1, Oxt, Oxtr, Pctp, Pdgfc, Pemt, Per2, Pgam5, Phox2b, Plac8, Plcl1, Plcl2, Pm20d1, Pparg, Ppargc1a, Ppargc1b, Prdm16, Prkab1,
Prkab2, Prlr, Ptger3, Ptges, Ptgs2, Pth2r, Pwwp2b, Qki, Rb1, Rbpj, Rheb, S100b, Scd1, Sct, Sctr, Sfxn5, Sirt6, Slc25a4, Slc25a44, Slc25a5, Slc27a1, Sln, Smarca4, Sorl1, Sqstm1,
Stat3, Stat6, Stk11, Syk, Tfe3, Thra, Tle3, Tlr4, Tnf, Tnfrsf11a, Tnfsf11, Trpm2, Trpm8, Trpv1, Trpv2, Trpv4, Tshr, Ucp1, Ucp2, Ucp3, Vegfa, Wnt10b, Ybx2, Zbtb7b, Zfp423,
Zfp516

Set: GOBP_TEMPERATURE_HOMEOSTASIS
temperature homeostasis
Exact source: GO:0001659
